# receptor recycling

Organism: Homo sapiens
Source: Harmonizome dataset GO Biological Process Annotations 2025
Set type: biological process
Association: gene-biological process associations from curated gene annotations
Measurement: association by literature curation

The process that results in the return of receptor molecules to an active state and an active cellular location after they have been stimulated by a ligand. An active state is when the receptor is ready to receive a signal. (Gene Ontology, GO_0001881)

Genes (19):
- ARFGEF2 (ARF guanine nucleotide exchange factor 2)
- EHD3 (EH domain containing 3)
- LMTK2 (lemur tail kinase 2)
- NSG1 (neuronal vesicle trafficking associated 1)
- PEX10 (peroxisomal biogenesis factor 10)
- PEX12 (peroxisomal biogenesis factor 12)
- PEX2 (peroxisomal biogenesis factor 2)
- PEX5 (peroxisomal biogenesis factor 5)
- PEX6 (peroxisomal biogenesis factor 6)
- PHETA1 (PH domain containing endocytic trafficking adaptor 1)
- PHETA2 (PH domain containing endocytic trafficking adaptor 2)
- PLEKHA3 (pleckstrin homology domain containing A3)
- PLEKHJ1 (pleckstrin homology domain containing J1)
- RAB43 (RAB43, member RAS oncogene family)
- REP15 (RAB15 effector protein)
- SNX16 (sorting nexin 16)
- SORL1 (sortilin related receptor 1)
- USP9X (ubiquitin specific peptidase 9 X-linked)
- ZNF260 (zinc finger protein 260)

Link: http://amigo.geneontology.org/amigo/term/GO:0001881
